TLK1 (tousled like kinase 1)
Homo sapiens, KEA3, PhosphoSitePlus 2021 library

Content: substrates from PhosphoSitePlus

Substrates (3):
NEK1, RAD9A, H3C1
